Organism: Homo sapiens
Source: miEAA, GO Annotations indirect mature

microRNAs (92):
hsa-let-7b-5p hsa-let-7c-5p hsa-miR-100-3p hsa-miR-1224-5p hsa-miR-124-3p hsa-miR-1246 hsa-miR-125b-5p hsa-miR-126-3p hsa-miR-1275 hsa-miR-128-3p hsa-miR-1296-3p hsa-miR-132-3p hsa-miR-133b hsa-miR-138-5p hsa-miR-142-5p hsa-miR-155-3p hsa-miR-155-5p hsa-miR-181a-5p hsa-miR-181b-5p hsa-miR-181c-5p hsa-miR-192-5p hsa-miR-194-3p hsa-miR-196b-3p hsa-miR-199a-5p hsa-miR-199b-5p
hsa-miR-200c-3p hsa-miR-204-5p hsa-miR-215-5p hsa-miR-216a-5p hsa-miR-217-5p hsa-miR-22-3p hsa-miR-221-3p hsa-miR-23b-3p hsa-miR-29c-3p hsa-miR-3190-5p hsa-miR-323b-3p hsa-miR-331-3p hsa-miR-34a-3p hsa-miR-34a-5p hsa-miR-3616-3p hsa-miR-3689d hsa-miR-373-3p hsa-miR-3915 hsa-miR-3926 hsa-miR-3928-3p hsa-miR-3973 hsa-miR-3978 hsa-miR-4436b-3p hsa-miR-4447 hsa-miR-4472
hsa-miR-4474-5p hsa-miR-449a hsa-miR-449b-5p hsa-miR-4519 hsa-miR-4525 hsa-miR-4632-5p hsa-miR-4665-5p hsa-miR-4666b hsa-miR-4689 hsa-miR-4723-5p hsa-miR-4764-5p hsa-miR-4779 hsa-miR-4786-5p hsa-miR-4999-3p hsa-miR-5010-5p hsa-miR-520c-3p hsa-miR-520g-3p hsa-miR-520h hsa-miR-543 hsa-miR-548at-5p hsa-miR-548s hsa-miR-5583-3p hsa-miR-5698 hsa-miR-578 hsa-miR-615-3p
hsa-miR-625-5p hsa-miR-6507-3p hsa-miR-6735-5p hsa-miR-6771-3p hsa-miR-6799-5p hsa-miR-6825-5p hsa-miR-6849-3p hsa-miR-6851-5p hsa-miR-6858-5p hsa-miR-6870-5p hsa-miR-6879-5p hsa-miR-7111-5p hsa-miR-7843-5p hsa-miR-8076 hsa-miR-9-5p hsa-miR-92a-3p hsa-miR-98-5p

microRNA set: regulation of transcription by glucose (GO:0046015)
